Organism: Homo sapiens
Source: Harmonizome dataset MotifMap Predicted Transcription Factor Targets
Set type: transcription factor
Association: target gene-transcription factor associations predicted using known transcription factor binding site motifs
Measurement: association by computational motif search

Genes (133):
- ADD2 (adducin 2)
- AHI1-DT (AHI1 divergent transcript)
- AKR1D1 (aldo-keto reductase family 1 member D1)
- AP2B1 (adaptor related protein complex 2 subunit beta 1)
- ARG2 (arginase 2)
- ASPHD1 (aspartate beta-hydroxylase domain containing 1)
- BABAM2 (BRISC and BRCA1 A complex member 2)
- BNIP3L (BCL2 interacting protein 3 like)
- BTAF1 (B-TFIID TATA-box binding protein associated factor 1)
- C11orf87 (chromosome 11 open reading frame 87)
- CARTPT (CART prepropeptide)
- CCDC9B (coiled-coil domain containing 9B)
- CD2AP (CD2 associated protein)
- CDADC1 (cytidine and dCMP deaminase domain containing 1)
- CENPW (centromere protein W)
- CEP15 (centrosomal protein 15)
- CEP57 (centrosomal protein 57)
- CLCN3 (Cl-/H+ antiporter 3)
- CLSTN3 (calsyntenin 3)
- CMSS1 (cms1 ribosomal small subunit homolog)
- CREM (cAMP responsive element modulator)
- CRH (corticotropin releasing hormone)
- CSTF3-DT (CSTF3 divergent transcript)
- CTNNA1 (catenin alpha 1)
- CYLD (CYLD lysine 63 deubiquitinase)
- DAAM2 (dishevelled associated activator of morphogenesis 2)
- DBN1 (drebrin 1)
- DGUOK (deoxyguanosine kinase)
- DIO2-AS1 (DIO2 antisense RNA 1)
- DLX6 (distal-less homeobox 6)
- DNTTIP1 (deoxynucleotidyltransferase terminal interacting protein 1)
- DRD4 (dopamine receptor D4)
- EXO1 (exonuclease 1)
- FAM131A (family with sequence similarity 131 member A)
- FAM174A (family with sequence similarity 174 member A)
- FAM50A (family with sequence similarity 50 member A)
- FOS (Fos proto-oncogene, AP-1 transcription factor subunit)
- FOXD3 (forkhead box D3)
- FOXP2 (forkhead box P2)
- GNB2 (G protein subunit beta 2)
- GPR3 (G protein-coupled receptor 3)
- GPR6 (G protein-coupled receptor 6)
- GRP (gastrin releasing peptide)
- H3C14 (H3 clustered histone 14)
- HAUS2 (HAUS augmin like complex subunit 2)
- HAUS5 (HAUS augmin like complex subunit 5)
- HLF (HLF transcription factor, PAR bZIP family member)
- HOXC10 (homeobox C10)
- HRK (harakiri, BCL2 interacting protein)
- ID1 (inhibitor of DNA binding 1)
- ING3 (inhibitor of growth family member 3)
- IRF6 (interferon regulatory factor 6)
- LANCL2 (LanC like glutathione S-transferase 2)
- LEKR1 (leucine, glutamate and lysine rich 1)
- LGR5 (leucine rich repeat containing G protein-coupled receptor 5)
- LHX1 (LIM homeobox 1)
- LMO4 (LIM domain only 4)
- LRRC8A (leucine rich repeat containing 8 VRAC subunit A)
- MAP1LC3A (microtubule associated protein 1 light chain 3 alpha)
- MED29 (mediator complex subunit 29)
- MEG3 (maternally expressed 3)
- MIMT1 (MER1 repeat containing imprinted transcript 1)
- MIR124-2 (microRNA 124-2)
- MIR124-3 (microRNA 124-3)
- MIR132 (microRNA 132)
- MIR9-1 (microRNA 9-1)
- MIR9-3 (microRNA 9-3)
- MXD1 (MAX dimerization protein 1)
- MXI1 (MAX interactor 1, dimerization protein)
- NAV2 (neuron navigator 2)
- NDEL1 (nudE neurodevelopment protein 1 like 1)
- NDRG4 (NDRG family member 4)
- NEAT1 (nuclear paraspeckle assembly transcript 1)
- NF1 (neurofibromin 1)
- NFATC1 (nuclear factor of activated T cells 1)
- NR2E1 (nuclear receptor subfamily 2 group E member 1)
- OXSR1 (oxidative stress responsive kinase 1)
- PACRGL (parkin coregulated like)
- PAK3 (p21 (RAC1) activated kinase 3)
- PAX6-AS1 (PAX6 antisense RNA 1)
- PCK1 (phosphoenolpyruvate carboxykinase 1)
- PDE4A (phosphodiesterase 4A)
- PDE7B (phosphodiesterase 7B)
- PFAS (phosphoribosylformylglycinamidine synthase)
- PLEKHA5 (pleckstrin homology domain containing A5)
- PNRC1 (proline rich nuclear receptor coactivator 1)
- PPARD (peroxisome proliferator activated receptor delta)
- PPM1D (protein phosphatase, Mg2+/Mn2+ dependent 1D)
- PRKAR1A (protein kinase cAMP-dependent type I regulatory subunit alpha)
- PRKCH (protein kinase C eta)
- PRKCZ (protein kinase C zeta)
- PRMT5 (protein arginine methyltransferase 5)
- PTPRU (protein tyrosine phosphatase receptor type U)
- RAB25 (RAB25, member RAS oncogene family)
- RAI1 (retinoic acid induced 1)
- RCN1 (reticulocalbin 1)
- RIC8B (RIC8 guanine nucleotide exchange factor B)
- RPP14 (ribonuclease P/MRP subunit p14)
- RUNDC3A (RUN domain containing 3A)
- SIDT2 (SID1 transmembrane family member 2)
- SLC25A25 (solute carrier family 25 member 25)
- SLC25A37 (solute carrier family 25 member 37)
- SOS2 (SOS Ras/Rho guanine nucleotide exchange factor 2)
- SPAG6 (sperm associated antigen 6)
- SST (somatostatin)
- ST7 (suppression of tumorigenicity 7)
- STARD3NL (STARD3 N-terminal like)
- STXBP3 (syntaxin binding protein 3)
- SUV39H2 (SUV39H2 histone lysine methyltransferase)
- TMEM147 (transmembrane protein 147)
- TMEM151A (transmembrane protein 151A)
- TMEM187 (transmembrane protein 187)
- TMEM59L (transmembrane protein 59 like)
- TOP1 (DNA topoisomerase I)
- TPP1 (tripeptidyl peptidase 1)
- TRAF4 (TNF receptor associated factor 4)
- TRAK1 (trafficking kinesin protein 1)
- TRIM39 (tripartite motif containing 39)
- TRIP6 (thyroid hormone receptor interactor 6)
- TSPAN7 (tetraspanin 7)
- TTC1 (tetratricopeptide repeat domain 1)
- TTC16 (tetratricopeptide repeat domain 16)
- UBN1 (ubinuclein 1)
- UCN (urocortin)
- UNK (unk zinc finger)
- VAMP7 (vesicle associated membrane protein 7)
- VIP (vasoactive intestinal peptide)
- XPO7 (exportin 7)
- ZFYVE27 (zinc finger FYVE-type containing 27)
- ZMIZ1 (zinc finger MIZ-type containing 1)
- ZNF410 (zinc finger protein 410)
- ZNF473 (zinc finger protein 473)
- ZNF576 (zinc finger protein 576)

Set: ATF
plasminogen activator, urokinase. This gene encodes a serine protease involved in degradation of the extracellular matrix and possibly tumor cell migration and proliferation. A specific polymorphism in this gene may be associated with late-onset Alzheimer's disease and also with decreased affinity for fibrin-binding. This protein converts plasminogen to plasmin by specific cleavage of an Arg-Val bond in plasminogen. Plasmin in turn cleaves this protein at a Lys-Ile bond to form a two-chain derivative in which a single disulfide bond connects the amino-terminal A-chain to the catalytically active, carboxy-terminal B-chain. This two-chain derivative is also called HMW-uPA (high molecular weight uPA). HMW-uPA can be further processed into LMW-uPA (low molecular weight uPA) by cleavage of chain A into a short chain A (A1) and an amino-terminal fragment. LMW-uPA is proteolytically active but does not bind to the uPA receptor. Alternatively spliced transcript variants encoding different isoforms have been found for this gene. [provided by RefSeq, Feb 2009] (NCBI Entrez Gene Database, 5328)
